Organism: Canis lupus familiaris
Source: Gene Ontology annotations
Aspect: biological process
Evidence codes: IEA electronic annotation; ISS sequence or structural similarity

Genes annotated directly (2):
- HMGA1 (high mobility group AT-hook 1): involved in, ISS; IEA
- SPI1 (Spi-1 proto-oncogene): involved in, IEA

GO term: oncogene-induced cell senescence
A cellular senescence process associated with the dismantling of a cell as a response to oncogenic stress, such as the activation of the Ras oncogenic family.
Identifier: GO:0090402
Synonyms: OIS
Parent terms: is a cellular senescence
